GO term: phosphatidylcholine transfer activity
Species: Aspergillus nidulans FGSC A4
Database: Gene Ontology annotations
Description: Removes phosphatidylcholine from a membrane or a monolayer lipid particle, transports it through the aqueous phase while protected in a hydrophobic pocket, and brings it to an acceptor membrane or lipid particle.
Identifier: GO:0120019
Synonyms: phosphatidylcholine carrier activity
Parent terms: is a phospholipid transfer activity
Aspect: molecular function
Evidence codes: IEA electronic annotation

Genes annotated directly (1):
- ANIA_04997 (SEC14 family lipid-binding protein): enables, IEA
